15642130-TableS1
Homo sapiens, Harmonizome dataset GeneSigDB Published Gene Signatures

Study: PMID:15642130
Link: http://genesigdb.org/genesigdb/signaturedetail.jsp?signatureId=15642130-TableS1
Set type: PubMedID
Association: gene-PubMedID associations by PubMedID of publication reporting gene signature
Measurement: association by data aggregation

Genes (339):
AARD, ABCG1, ACOT7, ADA, ADAMTS1, ADCY4, ADCYAP1R1, ADGRL4, ADM, ADPRH, AGTR1, AIF1, AIFM1, AKR1B10, ANGPTL4, ANPEP, AP2A2, AP2S1, APLN, APOBEC1, APOC1, APOC4, ARG1, ARHGAP4, ARPC1B,
ARPC4, ATF3, AURKB, B4GALNT1, B4GALT1, BAIAP2, BAK1, BASP1, BCAT1, BIRC3, BMP15, BST1, C1GALT1, C1S, CARHSP1, CASP3, CASP6, CASP8, CCL11, CCL17, CCL2, CCL20, CCL3, CCL4, CCL5,
CCN5, CCR1, CCR2, CCR5, CD14, CD2, CD37, CD38, CD3D, CD4, CD40, CD44, CD53, CD74, CD79B, CD82, CD8A, CDK1, CEACAM1, CEBPB, CFB, CISH, CKLF, CLEC10A, CLIP2,
CLMP, CMKLR1, COL12A1, COL5A3, CORO1A, CORO1B, CORO7, CPLX1, CSF2RB, CXCL1, CXCL10, CXCL2, CXCL3, CXCL6, CXCR2, CXCR3, CXCR4, CYBA, CYBB, CYP7B1, DBNL, DCLK1, DCPS, DDAH1, DLL1,
EHD4, EMB, ENPP1, ENPP3, ERP29, ESYT1, EVL, F2R, FABP7, FADS3, FCGR2A, FCN1, FGF7, FGL2, FGR, FST, FZD1, FZD2, G6PC3, GADD45A, GALNT1, GAMT, GAS6, GCH1, GGCX,
GK, GMFG, GPNMB, GPR176, GRK5, HAS2, HAUS1, HAVCR1, HCK, HDAC4, HDC, HFE, HGS, HIF1A, HIP1, HMOX1, HP, HPSE, HSP90AA1, HTR2B, IAH1, ICAM1, IGF1, IGSF6, IL18BP,
IL1A, IL1B, IL1R2, IL1RN, IL2RG, IL33R, IL4R, IL6, IL6R, IL7, INPP5D, IRF1, ITGAM, ITGB7, JAK2, JDP2, JUNB, KCNE3, KCNN4, KIF2C, KMO, KPNB1, LAPTM5, LBP, LCN2,
LCP2, LFNG, LGALS3BP, LGMN, LILRB3, LIPA, LITAF, LMNB1, LOX, LRAT, LST1, LTBP2, MACROH2A1, MAL, MASP1, MATK, MCM6, MEFV, MEGF6, METTL3, MMP12, MMP13, MMP3, MPEG1, MTHFS,
MX1, MX2, MYC, MYH9, MYOG, NAPSA, NEK6, NFIL3, NFKB1, NFKBIA, NINJ1, NOS2, NOS3, NOX4, NPR1, NSF, NTRK2, ODC1, OGFR, OLIG1, OLR1, OPLAH, ORM1, P2RX4, P2RY6,
P3H4, PAFAH1B3, PCDHGC3, PCLAF, PDE4B, PDIA4, PGAP6, PGLYRP1, PHRF1, PIP4K2A, PKN1, PLA2G2A, PLCB1, PLK1, PLOD3, PLPP1, PLSCR1, PNPLA7, PPBP, PSMB8, PSMB9, PTAFR, PTGER4, PTGES, PTN,
PTPN1, PTPN6, PTPN7, PTPRC, PTPRE, PTPRO, PTPRVP, PTS, PXK, RAB13, RAB31, RAB4B, RASA3, RBCK1, RBM4, RBM45, RGS19, RGS2, RIPK3, RPA2, RPS6KA1, RRAD, RUNX1, SAMD4B, SAMSN1,
SCAMP4, SCARB1, SCARB2, SDC4, SELL, SELP, SERPINA3, SERPINE1, SERPINH1, SFRP2, SFRP4, SHOX2, SIRPA, SLA, SLC13A3, SLC15A3, SLC1A3, SLC25A25, SLC28A2, SLC29A3, SLC44A1, SLC7A7, SLCO2A1, SLFN12, SLPI,
SOD2, SORD, SPN, SPON1, SRC, SRGN, SSTR1, STC2, STMN2, STX3, STX7, SYK, TALDO1, TAP1, TBXAS1, TCN2, TEX261, TFPI, TFPI2, TGFB1, TGM2, TIMP1, TMEM176B, TMEM33, TNF,
TNFRSF1A, TNFRSF1B, TP53, TPD52L2, TPM3, TPP1, TRPV2, TXNRD1, UBD, VCAN, VEGFD, VWF, ZFP36, ZNF354C
